# KLF9 (KLF transcription factor 9)

Organism: Homo sapiens
Source: ChEA3 tissue library, innate immunity
Content: genes co-expressed with the factor in samples of this tissue

Co-expressed genes (300):
TNFAIP8, ICAM1, SOD2, RNF19B, SOCS3, RELA, ELOVL7, RIPK1, TNFAIP3, PTPN1, DYRK3, ZC3H12A, BCL3, DNAJB6, ELK1, STAT4, ARID5A, GCH1, SBNO2, ANKLE2, TJP2, SMIM3, MAMLD1, SLC25A28, TNIP3,
N4BP2L1, LCP2, TICAM1, IL1RN, HIVEP2, DRAM1, PTGES3P1, SAV1, NFKB2, ABI1, GPR132, TNIP1, TRAF3IP2, PNRC1, IL15RA, PFKFB3, DDX60L, LACTB, NECTIN2, TRIP10, KMO, ELL, EHD1, TMEM185B, SLC41A2,
TRIM25, GBP2, SLAMF7, IL10, HS3ST3B1, PML, LITAF, ZNF277, IL7, MAP3K8, AMPD3, TIPARP, ARL5B, ZNFX1, ACOX3, PANX1, TP53INP2, CCL4, WI2-1896O14.1, IL15, FOSL2, NFKBIA, RHOU, ZC3HAV1, WTAP,
B4GALT5, PPP3CC, DUSP2, PHF11, TENT2, ADORA2A, ZNRF2, BCL2A1, SLAMF1, NOCT, MEFV, DCP1A, MGAM, SLCO3A1, PRPF3, CYLD, RHBDF2, NAMPT, SQOR, TNFSF9, TRAF1, TNFAIP2, ELL2, RBBP8, CD44,
RND1, SOCS1, PTX3, PTGS2, ADA, GMEB2, SPSB1, RABGEF1, BATF2, IL4R, JUNB, ADGRE2, CD274, PIM3, ARL8B, MB21D2, STX11, IL27, SMAD7, ZBTB42, STX5, IRAK2, TDRD7, NEURL3, GRAMD1A,
CASP5, ACOD1, SDC4, ELF4, EPG5, INSIG1, MFHAS1, CFAP99, PPP1R15B, TMEM217, WBP4, RIGI, RIN2, MCTP1, SCN1B, CMAHP, APOL2, SHFL, GTF2B, UBE2Z, GADD45B, IFI44, ABTB2, ZNF200, SSTR2,
TMEM63B, NDST2, C2orf76, RNF149, ITPKC, PSTPIP2, NIPAL4, PARP12, NOD1, CH17-472G23.4, FNIP2, SP140L, OASL, HLX, CYRIA, UBE2D1, LRCH1, YRDC, SGPP2, CSRNP1, STRIP2, N4BP1, ACSL1, TRIM26, MASTL,
GORAB, LRP12, RP2, RAPGEF2, BACH1, MGAT2, RHCG, PPTC7, IFNAR2, CDKN2B, APOL1, PDSS1, STK17A, NFE2L2, BLZF1, CASP4, RIPOR3, CCRL2, HELZ2, CANT1, PSEN1, HCAR2, SLC9A8, CEBPD, THAP2,
FFAR3, MTF1, TICAM2, ASTL, RIPK2, CCL4L2, CGAS, ATXN7L1, IFIH1, PDE4DIP, MMP19, ARFGAP3, SPATA13, STOM, TRMT44, PELI1, ANTXR2, PRDM8, SPATA2, PLAGL2, PLAUR, STAT5A, SUSD6, ERO1B, RBM22,
NINJ1, PIM1, CDKN1A, RAP2C, OGFR, DHX58, APOL6, RTP4, SNAI1, VPS9D1, TNIP2, IL1R1, PTPN2, ZNF267, PTGIR, MOB3C, HPN, BIRC2, ATF3, CLCF1, RASSF5, RBM7, CDC42EP2, FLVCR2, LIMK2,
CD40, GGN, ATP10A, STK26, HAS1, IL10RA, PDE4B, NKX3-1, CTD-3088G3.8, GCNT4, NBN, COQ10B, B4GALT1, ATF7IP2, SIK3, HERC6, PLGRKT, HES1, TSLP, PAPSS2, HES4, PALM2AKAP2, SLC2A6, LRRFIP2, PCGF5,
SNN, MSC, CTNNBL1, XBP1, CCL3, PLK3, GPRC5A, TMEM106A, LRRC32, FUT4, CCL5, ACTN2, DCUN1D3, USP12, FPGS, GJB2, FNDC3B, AC013461.1, OSR2, SAMTOR, LILRB2, SGMS2, EPOP, PTGER2, RP11-465B22.3
